# THIOUREA

Organism: Homo sapiens
Source: Probes & Drugs

Targets (6):
- ATM (ATM serine/threonine kinase): biochemical pActivity 6.7
- TSHR (thyroid stimulating hormone receptor): biochemical pActivity 6.4
- ATR (ATR checkpoint kinase): biochemical pActivity 6.7
- UREC: biochemical pActivity 4.68
- UREA: biochemical pActivity 4.64
- UREB: biochemical pActivity 4.64
